GO0003723 rna binding
Homo sapiens, miEAA, miRWalk GO mature

microRNAs (256):
hsa-miR-484, hsa-miR-21-5p, hsa-miR-200b-3p, hsa-miR-9-5p, hsa-miR-569, hsa-miR-18a-5p, hsa-miR-421, hsa-miR-146b-5p, hsa-miR-628-3p, hsa-miR-935, hsa-miR-122-5p, hsa-miR-140-3p, hsa-miR-10a-3p, hsa-miR-130b-5p, hsa-miR-129-5p, hsa-miR-181a-5p, hsa-miR-20a-5p, hsa-miR-34c-5p, hsa-miR-18b-5p, hsa-miR-148a-3p, hsa-miR-760, hsa-miR-27b-3p, hsa-miR-100-5p, hsa-miR-193b-3p, hsa-miR-33b-5p,
hsa-miR-339-5p, hsa-miR-378a-3p, hsa-miR-101-3p, hsa-miR-34a-5p, hsa-miR-107, hsa-miR-500a-5p, hsa-miR-10b-5p, hsa-miR-331-3p, hsa-miR-590-3p, hsa-miR-30a-5p, hsa-miR-141-3p, hsa-miR-335-5p, hsa-miR-124-3p, hsa-miR-7-5p, hsa-miR-4326, hsa-miR-22-3p, hsa-miR-18a-3p, hsa-miR-30d-5p, hsa-let-7b-5p, hsa-miR-106b-3p, hsa-miR-193a-3p, hsa-miR-130b-3p, hsa-miR-769-5p, hsa-miR-210-3p, hsa-miR-1914-3p,
hsa-miR-330-3p, hsa-miR-519b-3p, hsa-miR-1303, hsa-miR-504-5p, hsa-miR-671-5p, hsa-miR-877-5p, hsa-miR-628-5p, hsa-miR-3605-3p, hsa-miR-301a-3p, hsa-miR-375-3p, hsa-miR-744-5p, hsa-miR-1250-5p, hsa-miR-372-3p, hsa-miR-324-3p, hsa-miR-194-5p, hsa-miR-181b-5p, hsa-miR-501-5p, hsa-miR-342-5p, hsa-miR-30b-3p, hsa-miR-92a-1-5p, hsa-miR-425-3p, hsa-miR-26b-5p, hsa-miR-106b-5p, hsa-miR-215-5p, hsa-miR-15b-5p,
hsa-miR-33a-5p, hsa-miR-874-3p, hsa-miR-361-3p, hsa-miR-30a-3p, hsa-miR-152-3p, hsa-miR-15a-3p, hsa-miR-378a-5p, hsa-miR-192-5p, hsa-miR-598-3p, hsa-miR-25-3p, hsa-miR-19b-3p, hsa-miR-625-5p, hsa-miR-16-5p, hsa-miR-374b-5p, hsa-miR-196b-5p, hsa-miR-664a-3p, hsa-miR-22-5p, hsa-miR-1913, hsa-mir-877, hsa-miR-151a-5p, hsa-miR-148b-3p, hsa-miR-326, hsa-miR-320b, hsa-let-7c-5p, hsa-miR-183-5p,
hsa-miR-181c-5p, hsa-miR-98-5p, hsa-miR-3177-3p, hsa-miR-1260b, hsa-miR-503-5p, hsa-miR-324-5p, hsa-miR-30c-5p, hsa-miR-940, hsa-miR-1237-3p, hsa-miR-376a-3p, hsa-miR-25-5p, hsa-miR-197-3p, hsa-miR-342-3p, hsa-miR-26a-5p, hsa-let-7c, hsa-miR-629-3p, hsa-miR-652-3p, hsa-let-7g-5p, hsa-miR-323a-3p, hsa-miR-422a, hsa-miR-301b-3p, hsa-miR-362-5p, hsa-let-7f-5p, hsa-miR-140-5p, hsa-miR-671-3p,
hsa-miR-708-5p, hsa-miR-99a-5p, hsa-miR-548a-3p, hsa-miR-361-5p, hsa-miR-1226-3p, hsa-miR-505-3p, hsa-miR-1260a, hsa-miR-27a-3p, hsa-miR-1292-5p, hsa-miR-29c-3p, hsa-miR-130a-3p, hsa-miR-378c, hsa-miR-182-5p, hsa-miR-424-5p, hsa-miR-103a-3p, hsa-miR-92b-3p, hsa-let-7d-5p, hsa-miR-214-3p, hsa-let-7e-5p, hsa-miR-24-3p, hsa-miR-1296-5p, hsa-miR-423-3p, hsa-miR-106a-5p, hsa-miR-204-5p, hsa-miR-23b-3p,
hsa-miR-221-5p, hsa-miR-125a-5p, hsa-miR-126-3p, hsa-miR-1180-3p, hsa-miR-532-3p, hsa-miR-589-3p, hsa-miR-346, hsa-miR-498-5p, hsa-miR-218-5p, hsa-miR-93-5p, hsa-miR-423-5p, hsa-miR-128-3p, hsa-miR-877-3p, hsa-miR-1-3p, hsa-miR-185-5p, hsa-miR-23a-3p, hsa-miR-542-5p, hsa-miR-223-3p, hsa-miR-941, hsa-miR-17-3p, hsa-miR-221-3p, hsa-miR-99b-5p, hsa-miR-132-3p, hsa-miR-32-5p, hsa-miR-338-3p,
hsa-miR-34b-5p, hsa-miR-200a-3p, hsa-miR-519c-3p, hsa-miR-7-1-3p, hsa-miR-373-3p, hsa-miR-3943, hsa-miR-296-3p, hsa-miR-340-5p, hsa-miR-99b-3p, hsa-miR-302d-3p, hsa-miR-1307-3p, hsa-miR-23b-5p, hsa-miR-376a-5p, hsa-miR-195-5p, hsa-miR-331-5p, hsa-miR-4286, hsa-miR-340-3p, hsa-miR-92a-3p, hsa-miR-200c-3p, hsa-miR-450a-5p, hsa-miR-196a-5p, hsa-miR-1249-3p, hsa-miR-151a-3p, hsa-miR-186-5p, hsa-miR-30b-5p,
hsa-miR-17-5p, hsa-miR-320d, hsa-miR-519a-3p, hsa-let-7f-1-3p, hsa-miR-29a-3p, hsa-miR-454-3p, hsa-miR-10a-5p, hsa-miR-193b-5p, hsa-miR-93-3p, hsa-miR-96-5p, hsa-miR-29b-3p, hsa-miR-365a-3p, hsa-miR-766-3p, hsa-miR-145-5p, hsa-miR-1914-5p, hsa-miR-212-3p, hsa-miR-15a-5p, hsa-miR-615-3p, hsa-miR-455-3p, hsa-miR-138-5p, hsa-miR-181d-5p, hsa-miR-28-5p, hsa-miR-328-3p, hsa-miR-31-5p, hsa-miR-1301-3p,
hsa-miR-330-5p, hsa-miR-425-5p, hsa-miR-1224-3p, hsa-miR-222-3p, hsa-miR-30c-2-3p, hsa-miR-137-3p, hsa-miR-548d-5p, hsa-miR-20a-3p, hsa-miR-769-3p, hsa-miR-155-5p, hsa-miR-505-5p, hsa-miR-339-3p, hsa-miR-149-5p, hsa-miR-129-2-3p, hsa-miR-30e-5p, hsa-miR-345-5p, hsa-miR-302b-5p, hsa-miR-1236-3p, hsa-let-7a-5p, hsa-mir-31, hsa-miR-320c, hsa-miR-363-3p, hsa-let-7b, hsa-miR-1229-3p, hsa-miR-146a-5p,
hsa-miR-499a-5p, hsa-miR-605-5p, hsa-miR-125b-5p, hsa-miR-320a-3p, hsa-miR-3188, hsa-miR-191-5p
